# GOBP_CHROMOSOME_LOCALIZATION

Organism: Mus musculus
Source: MSigDB 2026.2.Mm, GO biological process

chromosome localization

Members (133):
Chmp5, Spdl1, Dctn2, Rb1, Sirt2, Vps4b, Ska3, Chmp2b, Spice1, Cep57l1, Cenpv, Ccdc66, Chmp2a, Lmna, Becn1, Mapre1, Mlh1, Nup98, Fmn2, Cenpq, Bub3, Pinx1, Rab11a, Septin1, Nuf2,
Spo11, Terb1, Cenpc1, Nup62, Kif22, Cenpf, Ska1, Ect2, Iffo1, Cep57, Spc25, Actr3, Chmp7, Asb7, Kif2c, Rcc2, Cdt1, Zw10, Chmp6, Ube2b, Ccnb1, Psrc1, Snhg15, Knl1, Kif18b,
Ttk, Sun1, Tex14, Ndc80, Ska2, Nudc, Nsl1, Eml3, Eml4, Aurkb, Terb2, Pibf1, Chmp1a, Cenpa, Fbxo47, Actr2, Hnrnpu, Seh1l, Kif14, Kash5, Kifc5b, Spdya, Apc, H3f3c, Kifc1,
Ttl, Dsn1, Xrcc4, Mis12, Nek2, Nde1, Kif2b, Rrs1, Nup160, Sirt1, Birc5, Chmp3, Racgap1, Cep63, Spc24, Pmf1, Abraxas1, Kat2b, Vps4a, Dync1h1, Cdk1, Wapl, Chmp1b, Mad1l1, Knstrn,
Champ1, Incenp, Cdc42, Cenpe, Arhgap33os, Meioc, Zwint, Zfp207, Kat5, Kpnb1, Katnb1, Fam83d, Ndel1, Majin, Cul3, Atm, Abraxas2, Rad21l, Brca2, Kif18a, Mei1, Rab24, Cdca8, Trappc12, Chmp4c,
Terf1, Gem, Numa1, Cdc23, Map1s, Spag5, Ankrd53, Sgo1

Exact source: GO:0050000
